Organism: Xenopus laevis
Source: Gene Ontology annotations
Aspect: molecular function
Evidence codes: IEA electronic annotation

Genes annotated directly: enables, IEA (6):
- glra2.L (glycine receptor alpha 2 L homeolog)
- glra2.S (glycine receptor alpha 2 S homeolog)
- glra3.L (glycine receptor alpha 3 L homeolog)
- glra3.S (glycine receptor alpha 3 S homeolog)
- glrb.L (glycine receptor beta L homeolog)
- glrb.S (glycine receptor beta S homeolog)

GO term: extracellularly glycine-gated chloride channel activity
Enables the transmembrane transfer of a chloride ion by a channel that opens when glycine is bound by the channel complex or one of its constituent parts on the extracellular side of the plasma membrane.
Identifier: GO:0016934
Synonyms: extracellular-glycine-gated chloride channel activity
Parent terms: is a inhibitory extracellular ligand-gated monoatomic ion channel activity; is a chloride channel activity; is a extracellularly glycine-gated ion channel activity; is a ligand-gated monoatomic anion channel activity
